T-cell-specific kinase (ITK)
Therapeutic Target Database, clinical trial target

Gene: ITK
Synonyms: Tyrosine kinase ITK; Inducible T cell kinase; EMT
Class: Kinase
EC number: EC 2.7.10.2
Function: Regulates the development, function and differentiation of conventional T-cells and nonconventional NKT-cells. When antigen presenting cells (APC) activate T-cell receptor (TCR), a series of phosphorylation lead to the recruitment of ITK to the cell membrane, in the vicinity of the stimulated TCR receptor, where it is phosphorylated by LCK. Phosphorylation leads to ITK autophosphorylation and full activation. Once activated, phosphorylates PLCG1, leading to the activation of this lipase and subsequent cleavage of its substrates. In turn, the endoplasmic reticulum releases calcium in the cytoplasm and the nuclear activator of activated T-cells (NFAT) translocates into the nucleus to perform its transcriptional duty. Phosphorylates 2 essential adapter proteins: the linker for activation of T-cells/LAT protein and LCP2. Then, a large number of signaling molecules such as VAV1 are recruited and ultimately lead to lymphokine production, T-cell proliferation and differentiation. Phosphorylates TBX21 at 'Tyr-530' and mediates its interaction with GATA3. Tyrosine kinase that plays an essential role in regulation of the adaptive immune response.

Drugs by highest clinical status
Phase 2: JTE-051 (inhibitor)
Phase 1: CPI-818
Patented: PMID27774824-Compound-Figure3Example7 (inhibitor); Pyrazolo[4,3-c]pyridine derivative 2 (inhibitor)
Investigative: BMS-509744 (inhibitor); BMS-488516 (inhibitor)
